Organism: Arabidopsis thaliana
Source: Gene Ontology annotations
Aspect: molecular function
Evidence codes: EXP inferred from experiment; IDA direct assay; IEA electronic annotation

Genes annotated directly (12):
- AT3G61680 (alpha/beta-Hydrolases superfamily protein): enables, EXP PMID:28687655; IEA
- AT1G02660 (alpha/beta-Hydrolases superfamily protein): enables, IDA PMID:29666162; IEA
- AT2G31690 (alpha/beta-Hydrolases superfamily protein): enables, IDA PMID:19527719; IEA
- DAD1 (alpha/beta-Hydrolases superfamily protein): enables, IDA PMID:18267087; IEA
- AT1G61850 (phospholipase A I-like protein): enables, IDA PMID:17475618
- DGL (alpha/beta-Hydrolases superfamily protein): enables, IDA PMID:18267087; EXP PMID:19527719; IEA
- PLA-I{beta]2 (alpha/beta-Hydrolases superfamily protein): enables, IDA PMID:19527719; IEA
- AT3G62590 (alpha/beta-Hydrolases superfamily protein): enables, EXP PMID:29666162; IEA
- DLAH (alpha/beta-Hydrolases superfamily protein): enables, IEA
- AT1G51440 (alpha/beta-Hydrolases superfamily protein): enables, IDA PMID:19527719; IEA
- PLA-I{gamma}1 (alpha/beta-Hydrolases superfamily protein): enables, IDA PMID:19527719; IEA
- AT2G30550 (alpha/beta-Hydrolases superfamily protein): enables, IDA PMID:19527719; IEA

Shown not to apply (1):
- LIP1: enables, IDA PMID:16226259

GO term: galactolipase activity
Catalysis of the reaction: a 1,2-diacyl-3-O-(beta-D-galactosyl)-sn-glycerol + 2 H2O = 3-beta-D-galactosyl-sn-glycerol + 2 a fatty acid + 2 H+.
Identifier: GO:0047714
Parent terms: is a lipase activity; is a carboxylic ester hydrolase activity
